mitochondrial matrix
Candidozyma auris, Gene Ontology annotations

The gel-like material, with considerable fine structure, that lies in the matrix space, or lumen, of a mitochondrion. It contains the enzymes of the tricarboxylic acid cycle and, in some organisms, the enzymes concerned with fatty acid oxidation.

Identifier: GO:0005759
Synonyms: mitochondrial lumen
Parent terms: is a intracellular organelle lumen; part of mitochondrion
Child terms with annotated genes: gamma DNA polymerase complex (2); mitochondrial ribosome (3); mitochondrial nucleoid (2)
Aspect: cellular component
Evidence codes: IEA electronic annotation

Genes annotated directly: located in, IEA (4):
B9J08_001561 B9J08_002453 CJI97_004227 HSP60

Further genes annotated to more specific terms (7):
CJI97_005474, CJI97_000572, B9J08_000569, CJI97_004249, CJI97_000057, B9J08_000051, B9J08_005391
